congenital disorder of glycosylation type IIg
Xenopus tropicalis, Alliance of Genome Resources disease annotations

A congenital disorder of glycosylation type II that has material basis in a mutation of the COG1 gene on chromosome 17q25.1.

Identifier: DOID:0070259
Synonyms: carbohydrate deficient glycoprotein syndrome type IIg; CDG2G; CDGII/COG1 cerebrocostomandibular-like syndrome; CDG IIG; CDGIIG; COG1 CONGENITAL DISORDER OF GLYCOSYLATION
Parent terms: is a congenital disorder of glycosylation type II; is a autosomal recessive disease
Evidence codes: IEA electronic annotation

Associated genes (1):
- cog1 (component of oligomeric golgi complex 1): implicated via orthology, IEA based on COG1 (Hsa)
